Organism: Homo sapiens
Source: miEAA, NPInter mature

microRNAs (10):
- hsa-miR-1231
- hsa-miR-126-3p
- hsa-miR-16-2-3p
- hsa-miR-195-3p
- hsa-miR-29b-2-5p
- hsa-miR-505-3p
- hsa-miR-654-3p
- hsa-miR-656-3p
- hsa-miR-670-3p
- hsa-miR-770-5p

microRNA set: TRIM5
